18702172-Table4
Homo sapiens, Harmonizome dataset GeneSigDB Published Gene Signatures

Study: PMID:18702172
Link: http://genesigdb.org/genesigdb/signaturedetail.jsp?signatureId=18702172-Table4
Set type: PubMedID
Association: gene-PubMedID associations by PubMedID of publication reporting gene signature
Measurement: association by data aggregation

Genes (20):
- CD36 (CD36 molecule (CD36 blood group))
- CD74 (CD74 molecule)
- CFB (complement factor B)
- CHI3L1 (chitinase 3 like 1)
- COL14A1 (collagen type XIV alpha 1 chain)
- CTSB (cathepsin B)
- FBLN1 (fibulin 1)
- FHL2 (four and a half LIM domains 2)
- IGFBP2 (insulin like growth factor binding protein 2)
- IGFBP6 (insulin like growth factor binding protein 6)
- KLF11 (KLF transcription factor 11)
- LAMB1 (laminin subunit beta 1)
- LGALS1 (galectin 1)
- MMP1 (matrix metallopeptidase 1)
- NCAM1 (neural cell adhesion molecule 1)
- NINJ1 (ninjurin 1)
- NPPC (natriuretic peptide C)
- STXBP2 (syntaxin binding protein 2)
- TIMP1 (TIMP metallopeptidase inhibitor 1)
- TWIST1 (twist family bHLH transcription factor 1)
